leukodystrophy, hypomyelinating, 23, with ataxia, deafness, liver dysfunction, and dilated cardiomyopathy
Homo sapiens, GenCC gene-disease validity submissions

Identifier: MONDO:0030514

Genes (1):
- RNF220 (ring finger protein 220): strong (autosomal recessive, Labcorp Genetics (formerly Invitae)) PMID:33964137; strong (autosomal recessive, PanelApp Australia) PMID:10881263 PMID:33964137
